# Phospholipid/glycerol acyltransferase

Organism: Homo sapiens
Source: Harmonizome dataset InterPro Predicted Protein Domain Annotations
Set type: protein domain
Association: protein-protein domain associations by sequence similarity to domain signatures
Measurement: association by computational motif search

Genes (17):
AGPAT1 AGPAT2 AGPAT3 AGPAT4 AGPAT5 GNPAT GPAM GPAT2 GPAT3 GPAT4 LCLAT1 LPCAT1 LPCAT2 LPCAT4 LPGAT1 TAFAZZIN TMEM68

Link: https://www.ebi.ac.uk/interpro/entry/IPR002123
